Organism: Homo sapiens
Source: Enrichr library Rummagene signatures
Set type: gene sets mined from supplementary tables of open-access papers
Resource: https://rummagene.com/

Labelled down (52):
TNFRSF10A, SP100, SLC9A1, ZFHX3, ODAM, NEDD4L, OTUD7B, TRPM4, TRAF4, OSMR, TST, OSBPL3, RNF144B, PRDM16, UGT1A6, TNFRSF10D, POLR2H, RBPJ, SMAD6, SULT1A1, RAB27B, TCF3, UBE2U, TM4SF1, SPRY1,
RAF1, RIPK3, SULT1A2, SEMA4G, LRRN1, TNFRSF10C, PROX1, TARBP2, WWC1, SGK1, ZBTB16, SMPDL3B, VTN, PPARD, SMAD1, SULT1A4, NEDD4, ITPRID2, SAV1, SMO, SULT1A3, TLR3, YAP1, PTPN14, MARVELD3,
ONECUT1, TNFRSF10B

Set: PMC6547541-13059 2019 1713 MOESM2 ESM.xlsx-Eig DN-Unnamed 53
Study: PMC6547541
